negative regulation of apoptotic signaling pathway
Bos taurus, Gene Ontology annotations

Any process that stops, prevents or reduces the frequency, rate or extent of apoptotic signaling pathway.

Identifier: GO:2001234
Synonyms: negative regulation of apoptotic signalling pathway
Parent terms: is a negative regulation of signal transduction; is a negative regulation of apoptotic process; is a regulation of apoptotic signaling pathway
Regulates: negatively regulates apoptotic signaling pathway
Child terms with annotated genes: negative regulation of release of cytochrome c from mitochondria (10); negative regulation of mitochondrial outer membrane permeabilization involved in apoptotic signaling pathway (7); negative regulation of extrinsic apoptotic signaling pathway (33); negative regulation of intrinsic apoptotic signaling pathway (45)
Aspect: biological process
Evidence codes: IBA biological aspect of ancestor; IEA electronic annotation; ISS sequence or structural similarity

Genes annotated directly (3):
- CSNK2A1 (casein kinase 2 alpha 1): involved in, ISS
- TMBIM6 (transmembrane BAX inhibitor motif containing 6): involved in, IBA
- TPT1 (tumor protein, translationally-controlled 1): involved in, IBA

Genes annotated directly: involved in, IEA (6):
MAPK8IP2, WNT16, QARS1, PPEF2, MAZ, GATA4

Further genes annotated to more specific terms (84):
ACAA2 AKT1 ATAD5 BAG5 BAK1 BIRC6 BMP4 BRCA1 CD44 CD74 CDKN2D CFLAR CKMT1A CLU CREB3 CSF2 DDIAS EPO FAIM FAIM2 FGG G2E3 GATA1 GPX1 GRINA
GSK3B HGF HIF1A HMOX1 HSPB1 HTT HYOU1 IFI6 IGF1 IL10 IL1B KDM1A KLF4 LRRK2 MAPK7 MARCHF7 MDM2 MMP9 MPV17L NFE2L2 NME5 NOC2L NOL3 NOS3 PARK7
PLAUR PPEF1 PPIA PPIF PRELID1 PRKN PSMD10 PSME3 PTGS2 PTPN1 PYCR1 RELA RIPK1 RNF34 SCG2 SH3RF1 SIAH2 SIRT1 SLC25A5 SLC35F6 SNAI1 SNAI2 SRC SYVN1 TERT
TMEM14A TMEM161A TNFAIP3 TRIM32 UNC5B URI1 WFS1 WNT1 ZNF385A
